Organism: Saccharomyces cerevisiae S288C
Source: Alliance of Genome Resources disease annotations
Evidence codes: IEA electronic annotation

Associated genes (1):
- TOK1 (Tok1p): implicated via orthology, IEA based on KCNK3 (Hsa)

Disease: developmental delay with sleep apnea
An autosomal dominant intellectual developmental disorder characterized by hypotonia, global developmental delay, central and/or obstructive sleep apnea, and feeding difficulties that has material basis in heterozygous mutation in the KCNK3 gene on chromosome 2p23.
Identifier: DOID:0070717
Synonyms: DDSA
Parent terms: is a autosomal dominant intellectual developmental disorder
